hsa-miR-219-1-3p
Homo sapiens, Harmonizome dataset TargetScan Predicted Conserved microRNA Targets

Link: http://www.targetscan.org/cgi-bin/targetscan/vert_70/targetscan.cgi?mirg=hsa-miR-219-1-3p
Set type: microRNA
Association: target gene-microRNA associations predicted using conserved miRNA seed sequences
Measurement: association by computational motif search

Genes (102):
- ZNF652 (zinc finger protein 652)
- STAM2 (signal transducing adaptor molecule 2)
- KERA (keratocan)
- MTCH2 (mitochondrial carrier 2)
- SMG1 (SMG1 nonsense mediated mRNA decay associated PI3K related kinase)
- IBSP (integrin binding sialoprotein)
- OTOR (otoraplin)
- CDS2 (CDP-diacylglycerol synthase 2)
- ANKRD42 (ankyrin repeat domain 42)
- ARF1 (ARF GTPase 1)
- RALGAPB (Ral GTPase activating protein non-catalytic subunit beta)
- ERI1 (exoribonuclease 1)
- FRAS1 (Fraser extracellular matrix complex subunit 1)
- GNB5 (G protein subunit beta 5)
- FEM1C (fem-1 homolog C)
- ANAPC16 (anaphase promoting complex subunit 16)
- EFNB1 (ephrin B1)
- TRIB2 (tribbles pseudokinase 2)
- SCD (stearoyl-CoA desaturase)
- PDZD2 (PDZ domain containing 2)
- SLC10A7 (solute carrier family 10 member 7)
- CELF1 (CUGBP Elav-like family member 1)
- FN1 (fibronectin 1)
- UCK2 (uridine-cytidine kinase 2)
- SDK1 (sidekick cell adhesion molecule 1)
- ELAPOR2 (endosome-lysosome associated apoptosis and autophagy regulator family member 2)
- TLR4 (toll like receptor 4)
- STXBP4 (syntaxin binding protein 4)
- WIPF2 (WAS/WASL interacting protein family member 2)
- NFYA (nuclear transcription factor Y subunit alpha)
- CNTD1 (cyclin N-terminal domain containing 1)
- ZNF250 (zinc finger protein 250)
- THRAP3 (thyroid hormone receptor associated protein 3)
- NF1 (neurofibromin 1)
- SCAI (suppressor of cancer cell invasion)
- KCNN3 (potassium calcium-activated channel subfamily N member 3)
- C1GALT1 (core 1 synthase, glycoprotein-N-acetylgalactosamine 3-beta-galactosyltransferase 1)
- ZNF385A (zinc finger protein 385A)
- BMP8B (bone morphogenetic protein 8b)
- DPYS (dihydropyrimidinase)
- STAG2 (STAG2 cohesin complex component)
- ARHGEF9 (Cdc42 guanine nucleotide exchange factor 9)
- ASAP3 (ArfGAP with SH3 domain, ankyrin repeat and PH domain 3)
- CREBZF (CREB/ATF bZIP transcription factor)
- MDGA2 (MAM domain containing glycosylphosphatidylinositol anchor 2)
- XPO1 (exportin 1)
- PHF8 (PHD finger protein 8)
- KPNA3 (karyopherin subunit alpha 3)
- IL6R (interleukin 6 receptor)
- TNRC6B (trinucleotide repeat containing adaptor 6B)
- LHX1 (LIM homeobox 1)
- TIMP2 (TIMP metallopeptidase inhibitor 2)
- NOS1AP (nitric oxide synthase 1 adaptor protein)
- ADAM11 (ADAM metallopeptidase domain 11)
- ELAVL1 (ELAV like RNA binding protein 1)
- ELFN2 (extracellular leucine rich repeat and fibronectin type III domain containing 2)
- LAMA1 (laminin subunit alpha 1)
- IER3 (immediate early response 3)
- DAB2 (DAB adaptor protein 2)
- CNGA2 (cyclic nucleotide gated channel subunit alpha 2)
- HMGB1 (high mobility group box 1)
- ST8SIA4 (ST8 alpha-N-acetyl-neuraminide alpha-2,8-sialyltransferase 4)
- GPRC5A (G protein-coupled receptor class C group 5 member A)
- A1CF (APOBEC1 complementation factor)
- GLG1 (golgi glycoprotein 1)
- RANBP10 (RAN binding protein 10)
- GPX8 (glutathione peroxidase 8 (putative))
- CREBBP (CREB binding lysine acetyltransferase)
- NHSL3 (NHS like 3)
- OTUD3 (OTU deubiquitinase 3)
- PHF24 (PHD finger protein 24)
- FBXW7 (F-box and WD repeat domain containing 7)
- FKBP5 (FKBP prolyl isomerase 5)
- YAF2 (YY1 associated factor 2)
- CHD1 (chromodomain helicase DNA binding protein 1)
- SIKE1 (suppressor of IKBKE 1)
- SLC4A4 (solute carrier family 4 member 4)
- ATP13A3 (ATPase 13A3)
- TMUB2 (transmembrane and ubiquitin like domain containing 2)
- SLC16A6 (solute carrier family 16 member 6)
- DTX1 (deltex E3 ubiquitin ligase 1)
- NR2C2 (nuclear receptor subfamily 2 group C member 2)
- FIGNL2 (fidgetin like 2)
- ARK2C (arkadia (RNF111) C-terminal like ring finger ubiquitin ligase 2C)
- ZSWIM4 (zinc finger SWIM-type containing 4)
- RNF125 (ring finger protein 125)
- SYVN1 (synoviolin 1)
- NUFIP2 (nuclear FMR1 interacting protein 2)
- SLC25A53 (solute carrier family 25 member 53)
- MTDH (metadherin)
- SOX4 (SRY-box transcription factor 4)
- RNF41 (ring finger protein 41)
- ORC4 (origin recognition complex subunit 4)
- PABIR1 (PP2A Aalpha (PPP2R1A) and B55A (PPP2R2A) interacting phosphatase regulator 1)
- GNS (glucosamine (N-acetyl)-6-sulfatase)
- ARFGEF2 (ARF guanine nucleotide exchange factor 2)
- FAXC (failed axon connections homolog, metaxin like GST domain containing)
- RUNX1 (RUNX family transcription factor 1)
- ONECUT2 (one cut homeobox 2)
- KPNA1 (karyopherin subunit alpha 1)
- TRAF3 (TNF receptor associated factor 3)
- STK17B (serine/threonine kinase 17b)
